Anatomy GeneRIF
Organism: Caenorhabditis elegans
Source: WormEnrichr
Each entry lists genes linked to the term through PubMed papers that mention both.

## blastopore
Genes: par-6, pfn-1, cyk-1, arx-1, mom-2, par-3

## dorsal nerve cord
Genes: sod-1, enu-3.1, cdk-8, unc-6, endu-2, oig-1

## excretory pore
Genes: nphp-4, lpr-1, mls-2, plep-1, let-60, nphp-1

## gonadal primordium
Genes: glp-1, mig-38, mig-15, hlh-2, nck-1, lin-12, dsh-2, hnd-1

## intestine
Genes: crt-1, ins-11, elt-2, elt-7, glit-1, rict-1, wve-1

## metacorpus
Genes: unc-119, unc-6, unc-51, unc-73, sax-3, unc-61

## pharyngeal-intestinal valve
Genes: mir-259, daf-16, wrt-5, rsks-1, lec-8, nnt-1, aak-2

## pharyngeal nerve process
Genes: unc-119, unc-6, unc-51, unc-73, sax-3, unc-61

## reproductive tract
Genes: mir-259, daf-16, rsks-1, spe-45, srb-13, aak-2, inx-14, nhr-114

